Organism: Homo sapiens
Source: Human Phenotype Ontology gene annotations

Genes with this phenotype in their diseases (34):
- DNAI1 (dynein axonemal intermediate chain 1): primary ciliary dyskinesia 1 (OMIM:244400, 1/1)
- CFAP54 (cilia and flagella associated protein 54): primary ciliary dyskinesia 54 (OMIM:621125, 1/1)
- RFX7 (regulatory factor X7): intellectual developmental disorder, autosomal dominant 71, with behavioral abnormalities (OMIM:620330, 1/14)
- ICOSLG (inducible T cell costimulator ligand): immunodeficiency 119 (OMIM:620825, 1/1)
- MGP (matrix Gla protein): Keutel syndrome (OMIM:245150)
- DNAAF1 (dynein axonemal assembly factor 1): primary ciliary dyskinesia 13 (OMIM:613193, 5/5)
- SGSM3 (small G protein signaling modulator 3): autosomal recessive intellectual developmental disorder 84 (OMIM:620401, 1/1)
- CD79B (CD79b molecule): agammaglobulinemia 6, autosomal recessive (OMIM:612692, 2/2)
- TAP1 (transporter 1, ATP binding cassette subfamily B member): MHC class I deficiency 1 (OMIM:604571)
- NFKB2 (nuclear factor kappa B subunit 2): Deficiency in anterior pituitary function-variable immunodeficiency syndrome (ORPHA:293978, very frequent)
- SEC61A1 (SEC61 translocon subunit alpha 1): immunodeficiency, common variable, 15 (OMIM:620670, 1/11)
- TNFRSF13C (TNF receptor superfamily member 13C): immunodeficiency, common variable, 2 (OMIM:240500, 5/5)
- TAFAZZIN (tafazzin, phospholipid-lysophospholipid transacylase): Barth syndrome (OMIM:302060, 1/1)
- CD79A (CD79a molecule): agammaglobulinemia 3, autosomal recessive (OMIM:613501, 1/1)
- DNAJB13 (DnaJ heat shock protein family (Hsp40) member B13): primary ciliary dyskinesia 34 (OMIM:617091, 2/3)
- RNU4-2 (RNA, U4 small nuclear 2): neurodevelopmental disorder with hypotonia, brain anomalies, distinctive facies, and absent language (OMIM:620851, 4/11)
- DOCK11 (dedicator of cytokinesis 11): autoinflammatory disease, multisystem, with immune dysregulation, X-linked (OMIM:301109, 1/4)
- IL17RA (interleukin 17 receptor A): immunodeficiency 51 (OMIM:613953, 3/22)
- CD19 (CD19 molecule): immunodeficiency, common variable, 2 (OMIM:240500, 5/5)
- NHEJ1 (non-homologous end joining factor 1): Cernunnos-XLF deficiency (OMIM:611291, 1/1)
- RPGR (retinitis pigmentosa GTPase regulator): primary ciliary dyskinesia-retinitis pigmentosa syndrome (OMIM:300455)
- DRC4 (dynein regulatory complex subunit 4): primary ciliary dyskinesia 33 (OMIM:616726)
- GNPTAB (N-acetylglucosamine-1-phosphate transferase subunits alpha and beta): mucolipidosis type II (OMIM:252500)
- NBN (nibrin): Nijmegen breakage syndrome (OMIM:251260, 6/11)
- ICOS (inducible T cell costimulator): immunodeficiency, common variable, 2 (OMIM:240500, 5/5); immunodeficiency, common variable, 1 (OMIM:607594)
- ATM (ATM serine/threonine kinase): ataxia telangiectasia (OMIM:208900)
- TNFRSF13B (TNF receptor superfamily member 13B): immunodeficiency, common variable, 2 (OMIM:240500, 5/5)
- SMARCA2 (SWI/SNF related BAF chromatin remodeling complex subunit ATPase 2): blepharophimosis-impaired intellectual development syndrome (OMIM:619293, 3/14)
- MAGT1 (magnesium transporter 1): X-linked immunodeficiency with magnesium defect, Epstein-Barr virus infection and neoplasia (OMIM:300853, 1/1)
- CR2 (complement C3d receptor 2): immunodeficiency, common variable, 2 (OMIM:240500, 5/5)
- IL2RG (interleukin 2 receptor subunit gamma): combined T cell and B cell immunodeficiency (OMIM:312863)
- DPP9 (dipeptidyl peptidase 9): hatipoglu immunodeficiency syndrome (OMIM:620331, 4/4)
- IL10RB (interleukin 10 receptor subunit beta): inflammatory bowel disease 25 (OMIM:612567, 1/1)
- CFAP221 (cilia and flagella associated protein 221): primary ciliary dyskinesia 55 (OMIM:279000)

Genes in whose patients this phenotype was looked for and not seen (1):
- USP26 (ubiquitin specific peptidase 26): spermatogenic failure, X-linked, 6 (OMIM:301101, 0/2)

Phenotype: Recurrent bronchitis
An increased susceptibility to bronchitis as manifested by a history of recurrent bronchitis.
Identifier: HP:0002837
Synonyms: Bronchitis, recurrent
Parent terms: is a Recurrent lower respiratory tract infections; is a Bronchitis; is a Abnormal bronchus morphology
